microRNA set: protein export from nucleus
Species: Homo sapiens
Database: miEAA, miRPathDB GO Biological process mature

microRNAs (27):
hsa-let-7b-5p hsa-miR-1-3p hsa-miR-100-5p hsa-miR-125b-5p hsa-miR-15b-5p hsa-miR-16-5p hsa-miR-182-5p hsa-miR-185-5p hsa-miR-186-5p hsa-miR-193b-3p hsa-miR-222-3p hsa-miR-30a-3p hsa-miR-31-5p hsa-miR-324-5p hsa-miR-376a-2-5p hsa-miR-423-3p hsa-miR-4491 hsa-miR-451a hsa-miR-4657 hsa-miR-517b-3p hsa-miR-518c-3p hsa-miR-5681a hsa-miR-615-3p hsa-miR-6833-5p hsa-miR-877-3p
hsa-miR-92a-3p hsa-miR-944
